Organism: Rattus norvegicus
Source: miEAA, miRWalk GO mature

microRNAs (2):
- rno-miR-124-3p
- rno-miR-18a-5p

microRNA set: GO0071548 response to dexamethasone stimulus
